abdominal nerve
Drosophila melanogaster, FlyBase phenotype annotations (phenotypic class, or the anatomical structure affected)

Any nerve (FBbt:00005105) that is part of some abdomen (FBbt:00000020).

Identifier: FBbt:00002179
Parent terms: is a nerve; part of abdomen
Child terms with annotated genes: larval abdominal nerve (80)

Genes whose perturbation gives this phenotype (2):
- Ntan1 (N-terminal amidohydrolase 1): Ntan1<Mz97> (third instar larval stage) PMID:30002129
- Ncc69 (sodium chloride cotransporter 69): Ncc69<r2> (third instar larval stage) PMID:21125654; Ncc69<r1> (larval stage) PMID:21125654

Further genes annotated to more specific terms (80):
14-3-3epsilon ab Abi Abl babo beat-Ia btn Ca-alpha1D caps Cdk5alpha cher ckn comm Con cta DAAM daw dpr10 EndoGI Fas3 fog foi for frac Gli
Gyc76C haf HGTX inaE kermit Lar Lim3 LIMK1 lola Mical mir-8 Mmp1 Mmp2 Mp N Ndg NetB nocte Nrg NT1 Oli otk pbl Pka-R2 PlexA
PlexB plum Ptp52F Ptp69D Ptp99A put repo RhoGAPp190 SCAR SelR Sema1a Sema2a shot side Smox spen stc syd tin tok trio trn trol tup tutl
unc-104 unc-5 vari vvl zfh1
